Compounds and their targets, Probes & Drugs
Organism: Homo sapiens

PD189055: SCN9A (biochemical pActivity 6.83; cellular pActivity 6.83)
PD189049: SCN9A (biochemical pActivity 6.83; cellular pActivity 6.83); CYP3A4 (biochemical pActivity 5.89); SCN10A (biochemical pActivity 6.01; cellular pActivity 6.01)
PD189446: SCN9A (biochemical pActivity 6.84)
PD189503: SCN9A (biochemical pActivity 6.84)
PD190162: SCN9A (biochemical pActivity 6.85)
PD190567: SCN9A (biochemical pActivity 6.85)
PD190568: SCN9A (biochemical pActivity 6.85)
PD190683: SCN9A (biochemical pActivity 6.85)
PD190806: SCN9A (biochemical pActivity 6.85)
PD190940: SCN9A (biochemical pActivity 6.85)
PD190942: SCN9A (biochemical pActivity 6.85)
PD191075: SCN9A (biochemical pActivity 6.85)
PD191076: SCN9A (biochemical pActivity 6.85)
PD191077: SCN9A (biochemical pActivity 6.85)
PD191078: SCN9A (biochemical pActivity 6.85)
PD191205: SCN9A (biochemical pActivity 6.85)
PD191426: SCN9A (biochemical pActivity 6.85)
PD190306: SCN9A (biochemical pActivity 6.85); SCN5A (biochemical pActivity 6.6)
PD191692: SCN9A (biochemical pActivity 6.85; cellular pActivity 6.84)
PD189019: SCN9A (biochemical pActivity 6.85; cellular pActivity 6.85)
PD189223: SCN9A (biochemical pActivity 6.85; cellular pActivity 6.85)
PD189363: SCN9A (biochemical pActivity 6.85; cellular pActivity 6.85)
PD190223: SCN9A (biochemical pActivity 6.85; cellular pActivity 6.85)
PD191625: SCN9A (biochemical pActivity 6.85; cellular pActivity 6.85)
PD191862: SCN9A (biochemical pActivity 6.85; cellular pActivity 6.85)
PD190157: SCN9A (biochemical pActivity 6.85; cellular pActivity 7.28)
PD189297: SCN9A (biochemical pActivity 6.86)
PD191510: SCN9A (biochemical pActivity 6.86; cellular pActivity 6.86)
PD189692: SCN9A (biochemical pActivity 6.87)
PD191542: SCN9A (biochemical pActivity 6.87; cellular pActivity 6.87)
PD189346: SCN9A (biochemical pActivity 6.88)
PD190035: SCN9A (biochemical pActivity 6.88); SCN10A (biochemical pActivity 6.26)
PD192042: SCN9A (biochemical pActivity 6.88); SCN5A (biochemical pActivity 6.49; cellular pActivity 6.49)
PD189021: SCN9A (biochemical pActivity 6.88; cellular pActivity 6.88)
PD191508: SCN9A (biochemical pActivity 6.88; cellular pActivity 6.88)
PD191537: SCN9A (biochemical pActivity 6.88; cellular pActivity 6.88)
PD189330: SCN9A (biochemical pActivity 6.89)
PD189844: SCN9A (biochemical pActivity 6.89)
PD189964: SCN9A (biochemical pActivity 6.89)
PD190565: SCN9A (biochemical pActivity 6.89)
